# benzene-containing compound metabolic process

Organism: Mus musculus
Source: Gene Ontology annotations
Aspect: biological process
Evidence codes: IDA direct assay; IMP mutant phenotype; ISO sequence orthology

The chemical reactions and pathways involving benzene, C6H6, a volatile, very inflammable liquid, contained in the naphtha produced by the destructive distillation of coal, from which it is separated by fractional distillation, or any of its derivatives.

Genes annotated directly (2):
- Cyp1b1 (cytochrome P450, family 1, subfamily b, polypeptide 1): acts upstream of or within, IMP (occurs in fibroblast) PMID:10051580; IDA PMID:1910294; IMP PMID:9367523; IMP PMID:9377560 | involved in, ISO
- Txnrd1 (thioredoxin reductase 1): involved in, ISO

Further genes annotated to more specific terms (15):
- Acaa1a (acetyl-Coenzyme A acyltransferase 1A)
- Acaa1b (acetyl-Coenzyme A acyltransferase 1B)
- Cyp4b1 (cytochrome P450, family 4, subfamily b, polypeptide 1)
- Ephx2 (epoxide hydrolase 2, cytoplasmic)
- Fah (fumarylacetoacetate hydrolase)
- Gstm4 (glutathione S-transferase, mu 4)
- Gstm5 (glutathione S-transferase, mu 5)
- Gstm7 (glutathione S-transferase, mu 7)
- Hao2 (hydroxyacid oxidase 2)
- Pon3 (paraoxonase 3)
- Srd5a2 (steroid 5 alpha-reductase 2)
- Ugt1a1 (UDP glucuronosyltransferase 1 family, polypeptide A1)
- Ugt1a6a (UDP glucuronosyltransferase 1 family, polypeptide A6A)
- Ugt1a6b (UDP glucuronosyltransferase 1 family, polypeptide A6B)
- Ugt2b1 (UDP glucuronosyltransferase 2 family, polypeptide B1)

Identifier: GO:0042537
Synonyms: benzene and derivative metabolic process; benzene and derivative metabolism; benzene-containing compound metabolism
Parent terms: is a metabolic process
Child terms with annotated genes: phenylacetate catabolic process (3); biphenyl metabolic process (3); 4-chlorobiphenyl metabolic process (2); nitrobenzene metabolic process (3); mandelate metabolic process (1); phthalate metabolic process (1); stilbene catabolic process (1); homogentisate catabolic process (1)
